GO term: CMP kinase activity
Species: Dictyostelium discoideum
Database: Gene Ontology annotations
Description: Catalysis of the reaction: ATP + CMP = ADP + CDP.
Identifier: GO:0036430
Parent terms: is a nucleoside monophosphate kinase activity
Aspect: molecular function
Evidence codes: EXP inferred from experiment; IEA electronic annotation

Genes annotated directly (1):
- pyrK (UMP-CMP kinase): enables, EXP PMID:2156849; IEA
